Organism: Mus musculus
Source: Alliance of Genome Resources curated wild-type expression
Aspect: anatomical structure

Genes expressed here (47):
- Plagl2 (pleiomorphic adenoma gene-like 2): (TS27, immunohistochemistry) PMID:17983586
- Kifbp (kinesin family binding protein): (TS22, RNA in situ) PMID:29192291
- Hes1 (hes family bHLH transcription factor 1): (TS26, RNA in situ) PMID:12617809; (TS21, RNA in situ) PMID:12617809
- Notch2 (notch 2): (TS21, RNA in situ) PMID:12617809; (TS26, RNA in situ) PMID:12617809
- Ccn5 (cellular communication network factor 5): (TS20, immunohistochemistry) PMID:18481203
- Acvr1 (activin A receptor, type 1): (TS25, RNA in situ) PMID:17299133
- Msi1 (musashi RNA-binding protein 1): (TS21, immunohistochemistry) PMID:16287482
- Bmp4 (bone morphogenetic protein 4): (TS24, RNA in situ) PMID:14517255; (TS25, RNA in situ) PMID:17299133
- Jag1 (jagged 1): (TS21, RNA in situ) PMID:12617809
- Hes5 (hes family bHLH transcription factor 5): (TS26, RNA in situ) PMID:12617809
- Fgf7 (fibroblast growth factor 7): (TS22, RNA in situ) PMID:7655084; (TS24, RNA in situ) PMID:7655084
- Ceacam1 (CEA cell adhesion molecule 1): (TS23, immunohistochemistry) PMID:8896983
- Bmpr1a (bone morphogenetic protein receptor, type 1A): (TS25, RNA in situ) PMID:17299133
- Des (desmin): (TS24, immunohistochemistry) PMID:12921739; (TS22, immunohistochemistry) PMID:12921739
- Acta2 (actin alpha 2, smooth muscle, aorta): (TS26, immunohistochemistry) PMID:19100728; (TS22, immunohistochemistry) PMID:12921739
- Notch3 (notch 3): (TS26, RNA in situ) PMID:12617809; (TS21, RNA in situ) PMID:12617809
- Edn3 (endothelin 3): (TS20, RNA in situ) PMID:9895385
- Jag2 (jagged 2): (TS21, RNA in situ) PMID:12617809
- Lamc1 (laminin, gamma 1): (TS24, immunohistochemistry) PMID:12921739
- Dll3 (delta like canonical Notch ligand 3): (TS21, RNA in situ) PMID:12617809
- Mki67 (antigen identified by monoclonal antibody Ki 67): (TS21, immunohistochemistry) PMID:16287482; (TS24, immunohistochemistry) PMID:12921739
- Lfng (LFNG O-fucosylpeptide 3-beta-N-acetylglucosaminyltransferase): (TS21, RNA in situ) PMID:12617809
- Lama2 (laminin, alpha 2): (TS22, immunohistochemistry) PMID:12921739
- Qsox1 (quiescin Q6 sulfhydryl oxidase 1): (TS24, immunohistochemistry) PMID:18034316; (TS27, immunohistochemistry) PMID:18034316; 1 more
- Hes6 (hairy and enhancer of split 6): (TS26, RNA in situ) PMID:12617809; (TS21, RNA in situ) PMID:12617809
- Lama4 (laminin, alpha 4): (TS22, immunohistochemistry) PMID:12921739; (TS24, immunohistochemistry) PMID:12921739
- Ccn2 (cellular communication network factor 2): (TS20, immunohistochemistry) PMID:18481203
- Dll1 (delta like canonical Notch ligand 1): (TS26, RNA in situ) PMID:12617809; (TS21, RNA in situ) PMID:12617809
- Lamb2 (laminin, beta 2): (TS24, immunohistochemistry) PMID:12921739
- Lama1 (laminin, alpha 1): (TS22, immunohistochemistry) PMID:12921739; (TS23, immunohistochemistry) PMID:18418846
- Bmpr2 (bone morphogenetic protein receptor type 2): (TS25, RNA in situ) PMID:17299133
- Bcam (basal cell adhesion molecule): (TS24, immunohistochemistry) PMID:12921739
- Hes7 (hes family bHLH transcription factor 7): (TS26, RNA in situ) PMID:12617809; (TS21, RNA in situ) PMID:12617809
- Lamc2 (laminin, gamma 2): (TS24, immunohistochemistry) PMID:12921739
- Tcf21 (transcription factor 21): (TS22, RNA in situ) PMID:9733105
- Ets1 (Ets proto-oncogene 1, transcription factor): (TS21, RNA in situ) PMID:7689222
- Notch4 (notch 4): (TS21, RNA in situ) PMID:12617809; (TS26, RNA in situ) PMID:12617809
- Rfng (RFNG O-fucosylpeptide 3-beta-N-acetylglucosaminyltransferase): (TS26, RNA in situ) PMID:12617809; (TS21, RNA in situ) PMID:12617809
- Dll4 (delta like canonical Notch ligand 4): (TS21, RNA in situ) PMID:12617809
- Nrp2 (neuropilin 2): (TS22, knock-in reporter) PMID:17362911
- Htr2b (5-hydroxytryptamine (serotonin) receptor 2B): (TS22, RNA in situ) PMID:10627607; (TS23, RNA in situ) PMID:10627607
- Lama5 (laminin, alpha 5): (TS24, immunohistochemistry) PMID:12921739; (TS22, immunohistochemistry) PMID:12921739
- Notch1 (notch 1): (TS21, RNA in situ) PMID:12617809
- Lamb1 (laminin B1): (TS24, immunohistochemistry) PMID:12921739
- Bmp2 (bone morphogenetic protein 2): (TS25, RNA in situ) PMID:17299133
- Mfng (MFNG O-fucosylpeptide 3-beta-N-acetylglucosaminyltransferase): (TS26, RNA in situ) PMID:12617809; (TS21, RNA in situ) PMID:12617809
- Pdgfra (platelet derived growth factor receptor, alpha polypeptide): (TS23, immunohistochemistry) PMID:23266329

Further genes annotated to more specific terms (12):
- Mdk (midkine)
- Hlx (H2.0-like homeobox)
- Kit (Kit proto-oncogene receptor tyrosine kinase)
- Adamts10 (ADAM metallopeptidase with thrombospondin type 1 motif 10)
- Aldh1a2 (aldehyde dehydrogenase family 1, subfamily A2)
- Nos2 (nitric oxide synthase 2, inducible)
- St18 (suppression of tumorigenicity 18)
- Extl3 (exostosin-like glycosyltransferase 3)
- Ntf3 (neurotrophin 3)
- Gja1 (gap junction protein, alpha 1)
- Alk (anaplastic lymphoma kinase)
- Gpx7 (glutathione peroxidase 7)

Structure: small intestine mesenchyme
Identifier: EMAPA:36385
Parent terms: is a intestine mesenchyme; part of small intestine
Child terms with annotated genes: duodenum mesenchyme (20)
